# negative regulation of non-canonical NF-kappaB signal transduction

Organism: Mus musculus
Source: Gene Ontology annotations
Aspect: biological process
Evidence codes: IBA biological aspect of ancestor; IDA direct assay; IEA electronic annotation; IMP mutant phenotype; ISO sequence orthology; ISS sequence or structural similarity

Any process that stops, prevents or reduces the frequency, rate or extent of non-canonical NF-kappaB signaling cascade.

Genes annotated directly (16):
- Adgrg3 (adhesion G protein-coupled receptor G3): involved in, IMP PMID:24113187
- Capn1 (calpain 1): involved in, ISO
- Cpne1 (copine I): involved in, ISO
- Fbxw11 (F-box and WD-40 domain protein 11): involved in, IMP PMID:11896578
- Foxj1 (forkhead box J1): involved in, IMP PMID:16002694
- Litaf (LPS-induced TN factor): acts upstream of or within, IMP PMID:12914755
- Mkrn2 (makorin, ring finger protein, 2): involved in, IDA PMID:28378844
- Ndufc2 (NADH:ubiquinone oxidoreductase subunit C2): involved in, ISO; IEA
- Nlrp12 (NLR family, pyrin domain containing 12): involved in, IMP (negatively regulates non-canonical NF-kappaB signal transduction) PMID:22503542; IBA; IEA; ISO
- Nlrp3 (NLR family, pyrin domain containing 3): involved in, ISS; IBA; ISO
- Peli1 (pellino 1): acts upstream of or within, IMP (occurs in T cell) PMID:21874024
- Rassf2 (Ras association (RalGDS/AF-6) domain family member 2): acts upstream of or within, IMP PMID:22227519
- Traf1 (TNF receptor-associated factor 1): involved in, IMP PMID:22570473
- Trim15 (tripartite motif-containing 15): involved in, ISO
- Uaca (uveal autoantigen with coiled-coil domains and ankyrin repeats): involved in, IMP (negatively regulates canonical NF-kappaB signal transduction) PMID:14961764; IBA
- Zc3h12a (zinc finger CCCH type containing 12A): involved in, IDA PMID:21616078

Genes annotated directly: involved in, ISS; ISO (4):
- Cyld (CYLD lysine 63 deubiquitinase)
- Ppm1b (protein phosphatase 1B, magnesium dependent, beta isoform)
- Ddx3x (DEAD box helicase 3, X-linked)
- Nlrc3 (NLR family, CARD domain containing 3)

Genes annotated directly: involved in, IEA; ISO (9):
Adipor1, Bcl3, C1qtnf3, Dab2ip, Hdac7, Nfkbia, Rela, Spi1, Trim60

Genes annotated directly: involved in, ISS; IEA; ISO (4):
Ccn3 Ifi35 Nmi Ppm1a

Identifier: GO:1901223
Synonyms: down regulation of NIK/NF-kappaB cascade; down regulation of non-canonical NF-KB signaling; down regulation of noncanonical NF-kappaB signaling; down regulation of noncanonical nuclear factor kappaB (NF-kappaB) pathway; down-regulation of NIK/NF-kappaB cascade; down-regulation of non-canonical NF-KB signaling
Parent terms: is a regulation of non-canonical NF-kappaB signal transduction; is a negative regulation of intracellular signal transduction
Regulates: negatively regulates non-canonical NF-kappaB signal transduction
